Set: canonical
Species: Homo sapiens
Database: Harmonizome dataset GeneRIF Biological Term Annotations
Set type: biological term
Association: gene-biological term associations from literature-supported statements describing functions of genes
Measurement: association by literature curation

Genes (347):
GUCY1A1 TLX3 NTMT1 FGFR1 KRAS TERC VDAC1 INSR RNF11 CLOCK IKBKB GDF5 COMMD1 TRIM33 TAB1 PCOLCE KIT PTH DR1 S100A4 NLK HIC1 FAS TERT ERBB3
DLD GJA1 FASLG SHC1 PAX3 STAT6 TNFRSF8 MALT1 BCL2L1 CD44 TGFB2 PER1 TAF4B CSNK2A1 MAP2K1 MFN1 ROR2 IL1B FGG RELB BIRC3 MYH9 TRPC6 TP53 ADGRE5
PDPK1 STUB1 MTOR LEP CD1A RELA WNT5A HSF1 OSTM1 PXN PLN CCN5 NFE2L2 TRAPPC2 CENPW ATG16L1 VIP MMP2 WNT1 BRCA1 WWTR1 NRP1 CLU NEDD4L ARRB1
IQGAP1 LGALS3 PTH1R DKK1 SAMD9 CASP6 CSNK1E EGR1 VTI1B AR KCNA5 BIRC2 IL18R1 TTK MAPK3 SOST ESR1 PPARGC1A HSF4 CRYAB HLA-B LGR5 JADE1 BMP7 TWIST1
DVL2 CYLD STIM1 TNIK KCNA3 SIRT6 DPP9 ID1 SFRP1 RAPGEF3 NR1I3 ST8SIA1 VEGFA P2RY12 PARL CHRNA5 PTCHD4 CYP2D6 SMYD3 BMAL1 PLG PPARG DKK2 STAT3 PPARGC1B
MAP3K7 FSHR RNF185 CDH3 LAMA2 MIR34A POLA1 PDHA1 CDC25A NAPA PI4K2B HIF1A TDG ATRIP MUC1 MAPT TBPL2 SPINK5 CTHRC1 CCN2 ORAI1 NCK1 PTK7 WNT3A VLDLR
ABCB1 HES1 NFKB2 F10 SERPINE1 TCF7 AKT1 FAP TBP DPF2 DPP4 PLCB3 MIR122 DPAGT1 RGS3 SRC LRP6 TGM2 SPATS1 FOXQ1 RAP1A SERPING1 CD82 APP KISS1
CETN2 TNFRSF1B PROK1 SELL LDLRAP1 DUX4L1 TRAF1 IKBKG RSPO2 JAG1 WNT11 TJP1 EIF2S1 USP4 NFKB1 AHR CENPA SHH BMP2 DAB2 BMP4 GLI1 LRP1 FBLN5 PCDHA@
RIPK4 PLK1 GEMIN4 VAMP8 THG1L CD34 BSG PIK3CA ADIPOQ CD40 IL23R TGFBR1 HSD17B11 PRKCD ANTXR1 APAF1 RHOXF2 HEY2 NOTCH4 DDX6 CHUK SERPINA1 PCDHG@ SLC25A5 TSC22D4
FZD6 NPHP4 WIF1 CRYBG1 GPC6 MAPK1 JAK2 PTK2 PDE12 WNT16 HNF4A ID2 CXCR4 F2 SYK MIR106B FOXA2 DROSHA ORC1 WNK1 FZD1 CREBBP LYN BCL10 EIF4ENIF1
MFN2 IRF3 AURKA KIR2DL5A WNK2 IL10 TCF3 SERPINI1 SALL1 HGF NIPBL LRP10 CKAP2 SOX17 AXIN1 SOX1 SELENOW DVL1 BAX SMAD4 CASP3 LZTS2 CHRM3 SFRP5 CTNNBIP1
NOTCH1 NODAL WNT4 CC2D1A MYC TRAF6 TGFB1 NFKBIA MAP3K1 MAP3K14 TCF7L2 CGA EPHA4 FZD7 GATA6 LTBR LRP5 APTX GSK3B MIR17 PINK1 SNAI2 SMAD3 CDH2 TRAF3
RAB7A DAPK3 CSNK2A2 SF3A3 TRK-TTT3-3 BGN NR4A1 PSIP1 FOS TNFSF11 TNFRSF14 CENPT CCN4 RORC DPP8 CTNNB1 ACKR1 MAPK14 WNT2 LRP8 SNAI1 SFRP2 SP1 TRPC1 MAP4K4
SLC7A5 JUN TRPC4 F2RL2 LDLR SYVN1 FZD2 CTNND1 BCL9L GATA3 PRKN PCDHB@ DVL3 LEF1 ARRB2 SGK1 FLCN TNFSF13B CAPRIN2 SUMO2 CD2AP VDR
